gap filling involved in double-strand break repair via nonhomologous end joining
Schizosaccharomyces pombe, Gene Ontology annotations

Repair of the gaps in the DNA helix using a discontinuous template during double-strand break repair via nonhomologous end joining.

Identifier: GO:0061674
Parent terms: is a DNA metabolic process; part of double-strand break repair via nonhomologous end joining
Aspect: biological process
Evidence codes: IMP mutant phenotype

Genes annotated directly (1):
- pol4 (DNA polymerase X family): involved in, IMP PMID:22093869
